Kinase: PAK2 (p21 (RAC1) activated kinase 2)
Species: Homo sapiens
Database: KEA3, mentha library
Content: binding partners from mentha

Interacting proteins (117):
- ABI2 (abl interactor 2)
- ABI3 (ABI family member 3)
- ABL1 (ABL proto-oncogene 1, non-receptor tyrosine kinase)
- ACP1 (acid phosphatase 1)
- AHCY (adenosylhomocysteinase)
- AK2 (adenylate kinase 2)
- ANXA2 (annexin A2)
- APEX1 (apurinic/apyrimidinic endodeoxyribonuclease 1)
- APP (amyloid beta precursor protein)
- ARHGEF6 (Rac/Cdc42 guanine nucleotide exchange factor 6)
- ARHGEF7 (Rho guanine nucleotide exchange factor 7)
- BRAF (B-Raf proto-oncogene, serine/threonine kinase)
- BTF3 (basic transcription factor 3)
- CALR (calreticulin)
- CASP3 (caspase 3)
- CASP7 (caspase 7)
- CDC42 (cell division cycle 42)
- CDH1 (cadherin 1)
- CDKN2AIP (CDKN2A interacting protein)
- CPSF6 (cleavage and polyadenylation specific factor 6)
- CSDE1 (cold shock domain containing E1)
- CTTN (cortactin)
- DOCK2 (dedicator of cytokinesis 2)
- DST (dystonin)
- ECHS1 (enoyl-CoA hydratase, short chain 1)
- EIF3I (eukaryotic translation initiation factor 3 subunit I)
- EIF4E (eukaryotic translation initiation factor 4E)
- EIF4G1 (eukaryotic translation initiation factor 4 gamma 1)
- ELAVL1 (ELAV like RNA binding protein 1)
- EP300 (EP300 lysine acetyltransferase)
- FBXO28 (F-box protein 28)
- FGB (fibrinogen beta chain)
- FSD1 (fibronectin type III and SPRY domain containing 1)
- FYN (FYN proto-oncogene, Src family tyrosine kinase)
- G6PD (glucose-6-phosphate dehydrogenase)
- GANAB (glucosidase II alpha subunit)
- GDI1 (GDP dissociation inhibitor 1)
- GDI2 (GDP dissociation inhibitor 2)
- GIT1 (GIT ArfGAP 1)
- GIT2 (GIT ArfGAP 2)
- GOT2 (glutamic-oxaloacetic transaminase 2)
- GRB2 (growth factor receptor bound protein 2)
- GSTM3 (glutathione S-transferase mu 3)
- H4C16 (H4 histone 16)
- HCK (HCK proto-oncogene, Src family tyrosine kinase)
- HSPA5 (heat shock protein family A (Hsp70) member 5)
- HTT (huntingtin)
- ICAM1 (intercellular adhesion molecule 1)
- ILKAP (ILK associated serine/threonine phosphatase)
- KIFAP3 (kinesin associated protein 3)
- LCK (LCK proto-oncogene, Src family tyrosine kinase)
- LIMK1 (LIM domain kinase 1)
- LPXN (leupaxin)
- LYN (LYN proto-oncogene, Src family tyrosine kinase)
- MAPK14 (mitogen-activated protein kinase 14)
- MAPK3 (mitogen-activated protein kinase 3)
- MCM3 (minichromosome maintenance complex component 3)
- MKNK1 (MAPK interacting serine/threonine kinase 1)
- MYC (MYC proto-oncogene, bHLH transcription factor)
- MYH10 (myosin heavy chain 10)
- MYL2 (myosin light chain 2)
- NCK1 (NCK adaptor protein 1)
- NCK2 (NCK adaptor protein 2)
- NTRK1 (neurotrophic receptor tyrosine kinase 1)
- NUDC (nuclear distribution C, dynein complex regulator)
- OCRL (OCRL inositol polyphosphate-5-phosphatase)
- OR10H3 (olfactory receptor family 10 subfamily H member 3)
- P4HB (prolyl 4-hydroxylase subunit beta)
- PAK1 (p21 (RAC1) activated kinase 1)
- PAK2 (p21 (RAC1) activated kinase 2)
- PCMT1 (protein-L-isoaspartate (D-aspartate) O-methyltransferase)
- PEBP1 (phosphatidylethanolamine binding protein 1)
- PFAS (phosphoribosylformylglycinamidine synthase)
- PGRMC1 (progesterone receptor membrane component 1)
- PIN1 (peptidylprolyl cis/trans isomerase, NIMA-interacting 1)
- PKM (pyruvate kinase M1/2)
- PLAA (phospholipase A2 activating protein)
- PLK2 (polo like kinase 2)
- PPM1A (protein phosphatase, Mg2+/Mn2+ dependent 1A)
- PPP2R2B (protein phosphatase 2 regulatory subunit Bbeta)
- PSMA1 (proteasome 20S subunit alpha 1)
- PSMA2 (proteasome 20S subunit alpha 2)
- PSMB7 (proteasome 20S subunit beta 7)
- PSMD13 (proteasome 26S subunit, non-ATPase 13)
- PSME1 (proteasome activator subunit 1)
- RAC1 (Rac family small GTPase 1)
- RAC2 (Rac family small GTPase 2)
- RAF1 (Raf-1 proto-oncogene, serine/threonine kinase)
- RAP1B (RAP1B, member of RAS oncogene family)
- RHOJ (ras homolog family member J)
- RIOK3 (RIO kinase 3)
- RPL23A (ribosomal protein L23a)
- RPL24 (ribosomal protein L24)
- RPL32 (ribosomal protein L32)
- SCLT1 (sodium channel and clathrin linker 1)
- SEPTIN2 (septin 2)
- SH3KBP1 (SH3 domain containing kinase binding protein 1)
- SH3PXD2A (SH3 and PX domains 2A)
- SH3RF1 (SH3 domain containing ring finger 1)
- SH3RF3 (SH3 domain containing ring finger 3)
- SKP1 (S-phase kinase associated protein 1)
- SNRNP27 (small nuclear ribonucleoprotein U4/U6.U5 subunit 27)
- SOD2 (superoxide dismutase 2)
- SORBS1 (sorbin and SH3 domain containing 1)
- SORBS2 (sorbin and SH3 domain containing 2)
- SORBS3 (sorbin and SH3 domain containing 3)
- SOX2 (SRY-box transcription factor 2)
- SRC (SRC proto-oncogene, non-receptor tyrosine kinase)
- TGM2 (transglutaminase 2)
- THOC3 (THO complex subunit 3)
- TNK2 (tyrosine kinase non receptor 2)
- TRIM28 (tripartite motif containing 28)
- UBE2R2 (ubiquitin conjugating enzyme E2 R2)
- UBE2V1 (ubiquitin conjugating enzyme E2 V1)
- UBFD1 (ubiquitin family domain containing 1)
- USP47 (ubiquitin specific peptidase 47)
- YES1 (YES proto-oncogene 1, Src family tyrosine kinase)
